# positive regulation of neutrophil migration

Organism: Gallus gallus
Source: Gene Ontology annotations
Aspect: biological process
Evidence codes: IEA electronic annotation

Any process that activates or increases the frequency, rate or extent of neutrophil migration.

Genes annotated directly (2):
- FUT4 (fucosyltransferase 4): involved in, IEA
- NCKAP1L (NCK associated protein 1 like): involved in, IEA

Further genes annotated to more specific terms (11):
- C1QBP (complement C1q binding protein)
- CD74 (CD74 molecule)
- DNM1L (dynamin 1 like)
- MOSPD2 (motile sperm domain containing 2)
- DAPK2 (death associated protein kinase 2)
- CD99 (CD99 molecule (D blood group))
- MCU (mitochondrial calcium uniporter)
- XG (Xg glycoprotein)
- ADAM8 (ADAM metallopeptidase domain 8)
- RAC1 (ras-related C3 botulinum toxin substrate 1 (rho family, small GTP binding protein Rac1))
- RIPOR2 (RHO family interacting cell polarization regulator 2)

Identifier: GO:1902624
Synonyms: up regulation of neutrophil migration; up-regulation of neutrophil migration; upregulation of neutrophil migration
Parent terms: is a positive regulation of leukocyte migration; is a regulation of neutrophil migration
Regulates: positively regulates neutrophil migration
Child terms with annotated genes: positive regulation of neutrophil chemotaxis (9); positive regulation of neutrophil extravasation (4)
